Gene set: Melanoma A-375 BTO:0002806 2hrs 25cm
Species: Homo sapiens
Database: Enrichr library ProteomicsDB 2020
Set type: proteins with high abundance in a cell line or tissue by mass spectrometry
Resource: https://www.proteomicsdb.org/

Genes (136):
- ADAT1 (adenosine deaminase tRNA specific 1)
- AHDC1 (AT-hook DNA binding motif containing 1)
- AKT3 (AKT serine/threonine kinase 3)
- ALDH1A3 (aldehyde dehydrogenase 1 family member A3)
- AMOTL1 (angiomotin like 1)
- ANXA1 (annexin A1)
- ARHGAP39 (Rho GTPase activating protein 39)
- ATP5PF (ATP synthase peripheral stalk subunit F6)
- BARD1 (BRCA1 associated RING domain 1)
- BCOR (BCL6 corepressor)
- BLTP3A (bridge-like lipid transfer protein family member 3A)
- C1QBP (complement C1q binding protein)
- CA5B (carbonic anhydrase 5B)
- CALU (calumenin)
- CAPS (calcyphosine)
- CASZ1 (castor zinc finger 1)
- CBFA2T2 (CBFA2/RUNX1 partner transcriptional co-repressor 2)
- CCT6B (chaperonin containing TCP1 subunit 6B)
- CHCHD5 (coiled-coil-helix-coiled-coil-helix domain containing 5)
- CNIH4 (cornichon family member 4)
- COL4A1 (collagen type IV alpha 1 chain)
- COL4A2 (collagen type IV alpha 2 chain)
- COLGALT1 (collagen beta(1-O)galactosyltransferase 1)
- CSPG4 (chondroitin sulfate proteoglycan 4)
- CSPP1 (centrosome and spindle pole associated protein 1)
- EIF4EBP1 (eukaryotic translation initiation factor 4E binding protein 1)
- EIF5A (eukaryotic translation initiation factor 5A)
- EPC1 (enhancer of polycomb 1)
- EVI5 (ecotropic viral integration site 5)
- FAAP100 (FA core complex associated protein 100)
- FARP1 (FERM, ARH/RhoGEF and pleckstrin domain protein 1)
- FBXO11 (F-box protein 11)
- FCER1G (Fc epsilon receptor Ig)
- FOSL1 (FOS like 1, AP-1 transcription factor subunit)
- GSK3B (glycogen synthase kinase 3 beta)
- GSN (gelsolin)
- GTF2IRD1 (GTF2I repeat domain containing 1)
- H1-2 (H1.2 linker histone, cluster member)
- HAPLN1 (hyaluronan and proteoglycan link protein 1)
- HDGF (heparin binding growth factor)
- HIBADH (3-hydroxyisobutyrate dehydrogenase)
- HMGA1 (high mobility group AT-hook 1)
- HMGA2 (high mobility group AT-hook 2)
- HNRNPA2B1 (heterogeneous nuclear ribonucleoprotein A2/B1)
- HNRNPC (heterogeneous nuclear ribonucleoprotein C)
- HNRNPL (heterogeneous nuclear ribonucleoprotein L)
- IL13RA2 (interleukin 13 receptor subunit alpha 2)
- ILF3 (interleukin enhancer binding factor 3)
- INPP5F (inositol polyphosphate-5-phosphatase F)
- ITGB8 (integrin subunit beta 8)
- KDM6A (lysine demethylase 6A)
- KHDRBS1 (KH RNA binding domain containing, signal transduction associated 1)
- LARP6 (La ribonucleoprotein 6, translational regulator)
- LATS1 (large tumor suppressor kinase 1)
- LMNA (lamin A/C)
- LMTK2 (lemur tail kinase 2)
- LOXL4 (lysyl oxidase like 4)
- LPCAT2 (lysophosphatidylcholine acyltransferase 2)
- LYST (lysosomal trafficking regulator)
- MAGEA4 (MAGE family member A4)
- MANSC1 (MANSC domain containing 1)
- MELTF (melanotransferrin)
- MOCOS (molybdenum cofactor sulfurase)
- MT2A (metallothionein 2A)
- MTAP (methylthioadenosine phosphorylase)
- NDEL1 (nudE neurodevelopment protein 1 like 1)
- NES (nestin)
- PDE1C (phosphodiesterase 1C)
- PHB1 (prohibitin 1)
- PHF12 (PHD finger protein 12)
- PHF21A (PHD finger protein 21A)
- PLOD1 (procollagen-lysine,2-oxoglutarate 5-dioxygenase 1)
- PLOD3 (procollagen-lysine,2-oxoglutarate 5-dioxygenase 3)
- PLP2 (proteolipid protein 2)
- PLXNA2 (plexin A2)
- POLI (DNA polymerase iota)
- POMGNT1 (protein O-linked mannose N-acetylglucosaminyltransferase 1 (beta 1,2-))
- PPFIBP1 (PPFIB scaffold protein 1)
- PREP (prolyl endopeptidase)
- PRKCSH (PRKCSH beta subunit of glucosidase II)
- PRKD1 (protein kinase D1)
- PRR14L (proline rich 14 like)
- PYGB (glycogen phosphorylase B)
- RAD23B (RAD23 nucleotide excision repair protein B)
- RBMX (RNA binding motif protein X-linked)
- REST (RE1 silencing transcription factor)
- RGL2 (ral guanine nucleotide dissociation stimulator like 2)
- RPL10 (ribosomal protein L10)
- RPL12 (ribosomal protein L12)
- RPL29 (ribosomal protein L29)
- RPL4 (ribosomal protein L4)
- RPL5 (ribosomal protein L5)
- RPL6 (ribosomal protein L6)
- RPL7A (ribosomal protein L7a)
- RPLP2 (ribosomal protein lateral stalk subunit P2)
- RPS15 (ribosomal protein S15)
- RPS19 (ribosomal protein S19)
- RWDD4 (RWD domain containing 4)
- S100A1 (S100 calcium binding protein A1)
- S100A13 (S100 calcium binding protein A13)
- S100A6 (S100 calcium binding protein A6)
- SENP6 (SUMO specific peptidase 6)
- SERBP1 (SERPINE1 mRNA binding protein 1)
- SH3BGRL3 (SH3 domain binding glutamate rich protein like 3)
- SH3PXD2A (SH3 and PX domains 2A)
- SIK2 (salt inducible kinase 2)
- SLC26A2 (solute carrier family 26 member 2)
- SNX14 (sorting nexin 14)
- SOD3 (superoxide dismutase 3)
- SOX10 (SRY-box transcription factor 10)
- SPATS2L (spermatogenesis associated serine rich 2 like)
- SPRY4 (sprouty RTK signaling antagonist 4)
- SREBF2 (sterol regulatory element binding transcription factor 2)
- ST3GAL4 (ST3 beta-galactoside alpha-2,3-sialyltransferase 4)
- STARD13 (StAR related lipid transfer domain containing 13)
- STAU1 (staufen double-stranded RNA binding protein 1)
- STOML2 (stomatin like 2)
- STRA6 (signaling receptor and transporter of retinol STRA6)
- TBX3 (T-box transcription factor 3)
- THEM4 (thioesterase superfamily member 4)
- TNRC18 (trinucleotide repeat containing 18)
- TNRC6C (trinucleotide repeat containing adaptor 6C)
- TOMM6 (translocase of outer mitochondrial membrane 6)
- TPCN1 (two pore segment channel 1)
- TRERF1 (transcriptional regulating factor 1)
- TTC21B (tetratricopeptide repeat domain 21B)
- UBE2N (ubiquitin conjugating enzyme E2 N)
- UBQLN4 (ubiquilin 4)
- USP40 (ubiquitin specific peptidase 40)
- UTS2 (urotensin 2)
- VIM (vimentin)
- XIRP2 (xin actin binding repeat containing 2)
- YIF1B (Yip1 interacting factor homolog B, membrane trafficking protein)
- ZBTB2 (zinc finger and BTB domain containing 2)
- ZFP91 (ZFP91 zinc finger protein, atypical E3 ubiquitin ligase)
- ZHX3 (zinc fingers and homeoboxes 3)
